bile acid secretion
Macaca mulatta, Gene Ontology annotations

The regulated release of bile acid, composed of any of a group of steroid carboxylic acids occurring in bile, by a cell or a tissue.

Identifier: GO:0032782
Parent terms: is a monocarboxylic acid transport; is a acid secretion
Aspect: biological process
Evidence codes: IBA biological aspect of ancestor; IEA electronic annotation

Genes annotated directly (4):
- SLC51A (solute carrier family 51 member A): involved in, IEA
- SLC51B (SLC51 subunit beta): involved in, IBA; IEA
- NHERF1 (NHERF family PDZ scaffold protein 1): involved in, IEA
- ABCB4 (ATP binding cassette subfamily B member 4): involved in, IEA
